Organism: Homo sapiens
Source: miEAA, miRPathDB GO Biological process mature

microRNAs (3):
hsa-miR-100-5p hsa-miR-145-5p hsa-miR-210-3p

microRNA set: aerobic respiration
